Disease: cystic renal dysplasia
Species: Drosophila melanogaster
Database: Alliance of Genome Resources disease annotations
Description: A cystic kidney disease characterized by nonsyndromic diffuse cystic dysplasia of the kidneys that has material basis in heterozygous mutation in the BICC1 gene on chromosome 10q21.1. The same mutation maybe found in unaffected parents suggesting incomplete penetrance of the disorder or that additional environmental factors are required for development of the disorder.
Identifier: DOID:0111682
Synonyms: BICC1-RELATED CONDITION; CYSRD; diffuse cystic renal dysplasia; susceptibility to cystic renal dysplasia
Parent terms: is a autosomal dominant disease; is a cystic kidney disease
Evidence codes: IEA electronic annotation

Associated genes (1):
- BicC (Bicaudal C): implicated via orthology, IEA based on BICC1 (Hsa)
